# TSEN2

Organism: Homo sapiens
Source: miEAA, NPInter mature

microRNAs (4):
- hsa-miR-135b-5p
- hsa-miR-190a-5p
- hsa-miR-369-3p
- hsa-miR-378a-5p
